Organism: Homo sapiens
Source: miEAA, NPInter mature

microRNAs (17):
hsa-miR-1236-3p, hsa-miR-1263, hsa-miR-1272, hsa-miR-193b-3p, hsa-miR-2116-3p, hsa-miR-3065-3p, hsa-miR-3158-3p, hsa-miR-377-3p, hsa-miR-485-3p, hsa-miR-498-5p, hsa-miR-520f-3p, hsa-miR-570-3p, hsa-miR-616-3p, hsa-miR-629-3p, hsa-miR-636, hsa-miR-877-3p, hsa-miR-922

microRNA set: ARHGEF9
